Organism: Caenorhabditis elegans
Source: WormBase anatomy annotations

Genes expressed here (20):
- ace-2 (Carboxylic ester hydrolase): WBPaper00049020
- acr-2 (Acetylcholine receptor subunit beta-type acr-2): WBPaper00060815 | enriched, WBPaper00061340; WBPaper00061651
- ceh-18 (Homeobox protein ceh-18;POU domain protein): WBPaper00060123 | enriched, WBPaper00066550
- ceh-44 (Homeobox protein cut-like ceh-44): WBPaper00060123 | enriched, WBPaper00061340
- ceh-48 (One cut domain family member): WBPaper00060123 | enriched, WBPaper00061340
- cfi-1 (AT-rich interactive domain-containing protein cfi-1): WBPaper00051453
- cho-1 (High-affinity choline transporter 1): WBPaper00049020 | enriched, WBPaper00061651
- coq-8 (Atypical kinase coq-8, mitochondrial): WBPaper00027036
- crim-1 (Cysteine-rich motor neuron 1 protein;Cysteine-rich motor neuron 1 protein-like): WBPaper00031016
- dbl-1 (Protein dbl-1): WBPaper00003401
- exc-7 (RRM domain-containing protein): WBPaper00058767 | enriched, WBPaper00061340; WBPaper00061651
- lin-39 (Homeobox protein lin-39): WBPaper00059042 | enriched, WBPaper00061340; WBPaper00061651
- lin-41 (Protein lin-41): WBPaper00061922
- mab-5 (Homeobox protein mab-5): WBPaper00060123; WBPaper00062521 | enriched, WBPaper00061340; WBPaper00066550
- unc-129 (BMP-like protein unc-129): WBPaper00003139; WBPaper00041192; WBPaper00051453 | enriched, WBPaper00061651
- unc-17 (Vesicular acetylcholine transporter unc-17): WBPaper00049020 | enriched, WBPaper00061340; WBPaper00061651
- unc-4 (Homeobox protein unc-4): WBPaper00060123 | enriched, WBPaper00061340; WBPaper00061651; WBPaper00066550
- unc-53 (Adapter protein unc-53;Calponin-homology (CH) domain-containing protein): WBPaper00005353 | enriched, WBPaper00061651
- unc-62 (Homeobox protein unc-62): WBPaper00060123 | enriched, WBPaper00061340; WBPaper00061651
- unc-8 (Degenerin unc-8): WBPaper00060815 | enriched, WBPaper00061340; WBPaper00061651

Genes expressed here: WBPaper00060123 (15):
ceh-100 ceh-13 ceh-20 ceh-21 ceh-30 ceh-38 ceh-39 ceh-41 ceh-58 ceh-74 ceh-82 ceh-88 ceh-89 nsy-7 zfh-2

Genes expressed here: enriched, WBPaper00061340 (353):
aak-1, abhd-14, abts-3, abu-4, acr-12, acr-14, acr-9, acy-1, adr-1, aex-3, agr-1, AH9.6, apd-3, apm-3, aqp-8, arrd-17, arrd-18, arrd-26, arrd-28, arrd-6, asp-4, asp-9, atat-2, atf-2, atgp-1,
B0491.6, B0563.18, bar-1, bkip-1, C03A3.1, C03H5.6, C05E11.3, C09F5.3, C11H1.7, C14A11.6, C14B4.2, C16E9.2, C17D12.5, C17E4.10, C17H12.10, C24H12.1, C26D10.6, C27D6.3, C29H12.6, C31H5.5, C39D10.11, C50E3.6, C54E10.6, C54G4.5, C56G2.4,
calf-1, calm-1, cccp-1, ccdc-149, cdh-4, ces-1, cest-19, cest-26, cest-3, cgef-1, cha-1, cnd-1, cnnm-3, col-90, cpg-8, ctsa-1.1, cwn-2, cysl-1, del-1, dgn-1, dma-1, dmsr-4, dmsr-5, eak-3, eak-6,
EGAP4.1, egl-21, elt-1, F02A9.7, F07A5.4, F08D12.12, F08G12.5, F09G8.5, F10E7.9, F11C1.10, F11C1.4, F11C1.7, F11F1.1, F11F1.8, F15D4.4, F15G9.5, F15G9.6, F16B3.3, F16B4.7, F21A9.2, F21D5.9, F22F1.2, F26F12.3, F28E10.1, F32D1.3,
F32D8.15, F32D8.8, F33E2.10, F36H9.7, F37D6.3, F38B2.4, F38B6.6, F38G1.3, F39B2.3, F41C3.7, F42A9.9, F43G6.4, F46C5.2, F46H5.3, F52B10.3, F53B1.3, F55C10.5, F56F10.2, F59B2.9, F59F5.5, far-1, far-2, fbxa-152, fbxa-167, fbxb-105,
fbxb-42, fbxb-43, fbxc-48, feh-1, flp-11, frm-10, frm-3, frm-8, frpr-16, gab-1, gar-3, gbb-1, glb-15, glr-5, gly-2, gpn-1, gtnt-3, gtnt-48, gtnt-49, H37A05.4, H43I07.4, hil-7, hint-3, his-37, his-41,
hlh-17, hlh-32, hot-1, hot-8, hpo-36, hum-5, ida-1, iglr-1, iglr-3, ilys-4, ipla-7, jac-1, jip-1, jkk-1, K01A11.1, K05G3.1, K07F5.12, K08C7.1, K08E7.6, K10B4.1, K10G9.2, kca-1, kpc-1, lbp-1, lbp-3,
lec-3, lgc-30, lgc-33, lgc-37, lgc-46, lgc-47, lim-9, lin-14, lon-2, lron-10, lron-11, lron-5, lron-9, lurp-1, M03E7.1, M03F4.6, M176.5, M195.2, M60.7, mab-9, magu-3, max-1, mcu-1, mec-7, mec-9,
mig-13, mihp-1, mnr-1, mps-2, msh-5, ncs-3, ndx-1, ngn-1, nhx-5, nlf-1, nlp-57, nmtn-1, npr-2, nrsn-1, nssp-57, nssp-70, nssp-84, oig-1, ora-1, oxy-5, pacs-1, parg-2, pde-4, pes-7, pghm-1,
phac-1, pitr-4, plst-1, plx-2, pmp-3, ppk-2, prkl-1, ptp-3, ptrg-1, puf-7, pxn-1, R02F2.1, R04B3.2, R10E12.2, R12B2.8, R74.8, rab-37, rab-6.1, rbm-25, ric-19, ric-3, rimb-1, rpm-1, rpy-1, sad-1,
sbt-1, sdn-1, sdz-10, seb-3, slc-36.2, sng-1, snn-1, snt-4, sod-4, sod-5, spe-47, sphr-1, spig-12, sqt-2, srlf-10, srlf-9, srm-6, srxa-1, ssq-1, stg-2, sto-2, strl-1, sulp-8, syd-1, T01C1.4,
T04B8.1, T04F8.9, T05F1.11, T07D10.1, T14B4.8, T19C4.5, T25F10.3, T27E4.1, T28D9.1, tag-196, tbc-16, tbc-7, tig-2, tmem-132, tppp-1, ttyh-1, twk-39, uev-1, ugt-50, unc-10, unc-104, unc-14, unc-2, unc-24, unc-25,
unc-3, unc-37, unc-38, unc-40, unc-46, unc-58, unc-6, unc-71, unc-75, unc-79, vab-23, vab-7, vps-15, W01C8.5, W05H12.2, W08A12.3, W09G12.9, wrk-1, Y106G6G.4, Y116A8C.38, Y116A8C.469, Y116F11A.6, Y17D7C.6, Y25C1A.2, Y34D9A.8,
Y38H6A.5, Y39B6A.7, Y43B11AL.1, Y45F3A.1, Y47D9A.5, Y49E10.16, Y51H4A.1, Y53F4B.12, Y54E10BL.3, Y55B1AR.2, Y57G11C.22, Y64G10A.7, Y66C5A.1, Y67A10A.3, Y73F8A.5, Y92H12BM.1, ZC443.3, ZC449.4, ZC487.1, ZC581.10, ZC581.3, ZC8.6, ZK1010.10, ZK287.1, ZK673.11,
ZK792.7, ZK813.4, ztf-26

Genes expressed here: enriched, WBPaper00061340; WBPaper00061651 (95):
- nlp-21 (Neuropeptide-Like Protein)
- cpx-1 (Putative complexin-1)
- unc-18 (Acetylcholine regulator unc-18)
- lntl-1 (LIN-24 (Twenty-four) Like)
- nrx-1 (Neurexin-3-beta)
- twk-7 (TWiK family of potassium channels protein 7)
- cutl-19 (Cuticlin-like protein 19)
- twk-46 (Two pore potassium channel protein sup-9)
- jnk-1 (Stress-activated protein kinase jnk-1)
- gdi-1 (Rab GDP dissociation inhibitor)
- nanp-1 (Phosphoglycolate phosphatase)
- gbb-2 (Gamma-aminobutyric acid type B receptor subunit 2)
- Y47A7.2 (Venom polypeptide)
- F32B4.5 (KCTD8/12/16 H1 domain-containing protein)
- C08G9.1 (Activin_recp domain-containing protein)
- sax-7 (Fibronectin type-III domain-containing protein;Neuroglian)
- tag-68 (Mothers against decapentaplegic homolog)
- pfk-1.1 (ATP-dependent 6-phosphofructokinase 1)
- F45E1.1 (KfrA_N domain-containing protein)
- acc-4 (Acetylcholine-gated ion channel acc-4;Ligand-Gated ion Channel)
- unc-13 (Phorbol ester/diacylglycerol-binding protein unc-13;Protein kinase C)
- hecw-1 (E3 ubiquitin-protein ligase hecw-1)
- tag-180 (VWFA domain-containing protein)
- snt-1 (C2 domain-containing protein;Synaptotagmin-1)
- lgc-31 (Neur_chan_memb domain-containing protein;Neurotransmitter-gated ion-channel transmembrane domain-containing protein)
- F02A9.1 (uncharacterized protein)
- twk-30 (Fibronectin type-III domain-containing protein)
- C50D2.6 (CPG4 domain-containing protein)
- Y119C1B.3 (Transmembrane protein 26)
- ttbk-7 (Protein kinase domain-containing protein)
- twk-13 (Potassium channel domain-containing protein)
- F47D12.3 (BTB/POZ domain-containing protein)
- hot-2 (Homolog of Odr-2 (Two))
- ZC155.2 (Histone H2A/H2B/H3 domain-containing protein)
- unc-9 (Innexin;Innexin unc-9)
- nlp-9 (Neuropeptide-Like Protein)
- oig-5 (Ig-like domain-containing protein)
- frm-1 (Moesin/ezrin/radixin homolog 1)
- unc-41 (Putative stoned B-like protein)
- cla-1 (Protein clarinet)
- goa-1 (Guanine nucleotide-binding protein G(o) subunit alpha)
- unc-76 (MitMem_reg domain-containing protein;UNC-76)
- tsp-7 (Tetraspanin)
- ZK1067.4 (Transmembrane protein 151 homolog)
- madd-4 (Protein madd-4)
- mfsd-6 (Major facilitator superfamily associated domain-containing protein)
- tpan-1 (Antitoxin)
- cle-1 (Collagen alpha-1(XVIII) chain;Endostatin domain-containing protein;Fibronectin type-III domain-containing protein)
- ben-1 (Tubulin beta chain)
- Y54E2A.10 (uncharacterized protein)
- mig-1 (Frizzled-4)
- Y72A10A.1 (F-box domain-containing protein;F-box/FBD/LRR-repeat protein;FBD domain-containing protein)
- sto-6 (Band 7 domain-containing protein)
- mbl-1 (Muscleblind-like protein)
- rab-3 (Ras-related protein Rab-3)
- gpr-158 (G-protein coupled receptors family 3 profile domain-containing protein)
- nssp-60 (UPF0506 domain-containing protein)
- unc-80 (Protein unc-80)
- lfi-1 (Rootletin-like coiled-coil domain-containing protein)
- H11E01.3 (Serine-rich adhesin for platelets;Serine/arginine repetitive matrix protein 2)
- unc-77 (Sodium leak channel NALCN)
- mpz-1 (PDZ domain-containing protein)
- zyx-1 (Zyxin)
- unc-1 (Band 7 domain-containing protein;Protein unc-1)
- twk-17 (Potassium channel domain-containing protein)
- C13A2.12 (Trichohyalin)
- H14E04.2 (Winged helix-turn-helix domain-containing protein)
- Y54G2A.26 (Ashwin;Histone acetyltransferase)
- ttr-52 (Transthyretin-like protein 52)
- K09E4.4 (Alpha-N-acetylglucosaminidase)
- clip-1 (CAP-Gly domain-containing linker protein 1 homolog)
- ZK757.2 (uncharacterized protein)
- ric-4 (Synaptosomal-associated protein)
- twk-48 (Potassium channel domain-containing protein)
- unc-115 (Actin-binding lim zn-finger protein limatin involved in axon guidance)
- F57B7.2 (SCP domain-containing protein)
- F08G5.3 (BMERB domain-containing protein;Mnd1 domain-containing protein)
- gcy-28 (Receptor-type guanylate cyclase gcy-28)
- W05H12.1 (Activin_recp domain-containing protein)
- gopc-1 (Golgi-associated PDZ and coiled-coil motif-containing protein)
- F08F3.1 (uncharacterized protein)
- cdka-1 (Cyclin-dependent kinase 5 activator 1)
- lron-14 (eLRR (extracellular Leucine-Rich Repeat) ONly)
- F29B9.12 (uncharacterized protein)
- rhgf-1 (Guanine nucleotide exchange factor)
- K07C11.7 (Calcineurin-like phosphoesterase domain-containing protein;UPF0046 protein K07C11.7)
- Y53F4B.51 (uncharacterized protein)
- Y55B1BR.6 (Ovule protein)
- glb-22 (GLOBIN domain-containing protein;Globin domain-containing protein)
- T10B5.4 (N-acetyltransferase domain-containing protein;aralkylamine N-acetyltransferase)
- Y97E10C.1 (uncharacterized protein)
- ncs-2 (Neuronal calcium sensor 2)
- F43C9.2 (Calmodulin;EF-hand domain-containing protein)
- F54E4.4 (ShKT domain-containing protein)
- nssp-20 (Activin_recp domain-containing protein)

Genes expressed here: enriched, WBPaper00061340; WBPaper00066550 (25):
pfn-1, nlp-15, mcp-1, F15G9.1, msa-1, K09F6.13, unc-69, T10B10.4, T23F2.3, C44H4.6, cutl-15, nssp-12, pgal-1, unc-5, twk-29, cwn-1, flp-18, svop-1, ZK721.3, F32B5.7, zag-1, ccb-2, C13F10.1, cah-6, frpr-13

Genes expressed here: enriched, WBPaper00061340; WBPaper00061651; WBPaper00066550 (11):
- C06E7.2 (uncharacterized protein)
- C24A3.2 (Neuropeptide-like peptide 36)
- gpc-2 (G protein gamma domain-containing protein)
- K09F6.10 (DNA-directed DNA polymerase)
- K09F6.9 (Major sperm protein)
- nssp-78 (Accessory protein 7b;Zf-C5HC2 domain-containing protein)
- tba-1 (Tubulin alpha chain)
- tent-5 (polynucleotide adenylyltransferase)
- twk-43 (Potassium channel domain-containing protein)
- twk-49 (Potassium channel domain-containing protein)
- W02C12.2 (CX3C2 protein;Proteolipid protein 2)

Genes expressed here: enriched, WBPaper00061651 (84):
- aldo-1 (Fructose-bisphosphate aldolase 1)
- anc-1 (Calponin-homology (CH) domain-containing protein;KASH domain-containing protein;Nuclear anchorage protein 1)
- aqp-2 (Aquaporin-9)
- blos-2 (Biogenesis of lysosome-related organelles complex 1 subunit 2)
- C02B10.3 (EGF-like domain-containing protein C02B10.3)
- C30E1.9 (ncRNA)
- C53C7.5 (pseudo)
- casy-1 (Calsyntenin C-terminal domain-containing protein;Secreted calsyntenin-1)
- cka-2 (Choline kinase A2)
- clp-1 (Calpain clp-1)
- cmd-1 (Calmodulin;EF-hand domain-containing protein)
- cnb-1 (EF-hand domain-containing protein;Protein phosphatase 2B regulatory subunit cnb-1)
- dhs-17 (Retinol dehydrogenase 14)
- drap-1 (Transcription factor CBF/NF-Y/archaeal histone domain-containing protein)
- eat-6 (Sodium/potassium-transporting ATPase subunit alpha)
- enol-1 (Enolase)
- F13E9.11 (uncharacterized protein)
- F19C6.2 (uncharacterized protein)
- F35A5.8 (BAR domain-containing protein;SH3 domain-containing GRB2-like protein B1)
- F52A8.3 (uncharacterized protein)
- F55C12.4 (uncharacterized protein)
- fat-1 (Omega-3 fatty acid desaturase fat-1)
- ftt-2 (14-3-3 domain-containing protein;14-3-3-like protein 2)
- gar-2 (G-protein coupled receptors family 1 profile domain-containing protein;Muscarinic acetylcholine receptor gar-2)
- gpb-1 (Guanine nucleotide-binding protein subunit beta-1;WD_REPEATS_REGION domain-containing protein)
- gpd-2 (Glyceraldehyde-3-phosphate dehydrogenase 2)
- gsa-1 (Guanine nucleotide-binding protein G(s) subunit alpha)
- H06I04.6 (CX domain-containing protein)
- hex-1 (Beta-hexosaminidase A)
- his-24 (Histone 24)
- hmg-1.1 (HMG box domain-containing protein)
- hsp-70 (Heat shock protein 70)
- ilcr-1 (Interleukin cytokine receptor-related protein 1)
- kin-2 (cAMP-dependent protein kinase regulatory subunit)
- kvs-1 (BTB domain-containing protein)
- lep-5 (ncRNA)
- lron-3 (LRRCT domain-containing protein)
- mbk-2 (Dual specificity tyrosine-phosphorylation-regulated kinase mbk-2)
- mca-3 (Calcium-transporting ATPase)
- MTCE.7
- mvk-1 (GHMP kinase C-terminal domain-containing protein)
- ND4 (NADH dehydrogenase subunit 4)
- ND6 (NADH dehydrogenase subunit 6)
- nlp-13 (Neuropeptide-Like Protein)
- nlp-53 (Neuropeptide-Like Protein)
- nlr-1 (Neurexin like receptor 1)
- oaz-1 (Ornithine decarboxylase antizyme)
- pck-1 (Phosphoenolpyruvate carboxykinase)
- pqn-52 (DUF1080 domain-containing protein)
- R107.5 (uncharacterized protein)
- R10E11.5 (Apolipoprotein A1/A4/E domain protein)
- ret-1 (Reticulon-like protein)
- rho-1 (Ras-like GTP-binding protein rhoA)
- rig-3 (Neuronal immunoglobulin domain-containing protein rig-3)
- rplp-0 (Large ribosomal subunit protein uL10)
- rrn-3.1 (26S ribosomal RNA)
- rrn-3.56 (rRNA)
- saeg-1 (Suppressor of activated egl-4 protein 1)
- smp-1 (Sema domain-containing protein;Semaphorin-1A)
- snb-1 (Synaptobrevin-1)
- soem-1 (Protein soem-1)
- spc-1 (Spectrin alpha chain)
- syg-2 (Nephrin;Synaptogenesis protein syg-2)
- T01G1.2 (uncharacterized protein)
- T04C9.1 (Rho GTPase-activating protein 26;SH3 domain-containing protein)
- T19C3.3 (uncharacterized protein)
- T28D6.5 (CUB domain-containing protein)
- tax-6 (Serine/threonine-protein phosphatase 2B catalytic subunit)
- tba-2 (Tubulin alpha-2 chain)
- tbb-2 (Tubulin beta-2 chain)
- twf-2 (Twinfilin)
- twk-35 (Potassium channel domain-containing protein)
- twk-40 (Potassium channel domain-containing protein)
- txt-13 (transcellular chaperone signaling (x)cross tissue)
- unc-44 (AO66 ankyrin;Ankyrin-2;Trans-sialidase;UNC-44;ZU5 domain-containing protein)
- unc-64 (Syntaxin-1A homolog)
- unc-68 (Ryanodine receptor)
- unc-70 (Spectrin beta chain)
- vdac-1 (putative voltage-dependent anion-selective channel)
- VM106R.1 (BTB domain-containing protein)
- Y43F8B.2 (GSKIP domain-containing protein)
- zig-8 (Zwei Ig domain protein zig-8)
- ZK1320.13 (Purkinje cell protein 4-like protein 1)
- ZK622.5 (Cadherin domain-containing protein)

Genes expressed here: enriched, WBPaper00061651; WBPaper00066550 (12):
- his-72 (Histone H3.3 type 2)
- mec-12 (Detyrosinated tubulin alpha-3 chain)
- F47F2.1 (cAMP-dependent protein kinase, catalytic subunit-like)
- chdp-1 (Calponin homology domain-containing protein)
- lin-15B (Protein lin-15B)
- F38B6.2 (uncharacterized protein)
- lin-15A (Protein lin-15A)
- F07H5.5 (pseudo)
- F38B6.17 (ncRNA)
- unc-54 (Myosin-4)
- sup-1 (Protein SUP-1)
- T13H5.1 (Receptor-type tyrosine-protein phosphatase kappa;Receptor-type tyrosine-protein phosphatase mu;protein-tyrosine-phosphatase)

Genes expressed here: enriched, WBPaper00066550 (80):
acr-20, ags-3, apr-1, atgp-2, B0563.6, bath-15, C09G5.13, C15F1.2, C18B2.4, C47E12.12, cal-2, cal-8, cct-4, cyk-7, cyts-1, D2007.2, dmsr-1, dop-1, dop-5, eat-16, emre-1, F26E4.3, F37C4.5, F40F8.1, F46H5.2,
F53F8.6, F58A3.4, fnci-1, frpr-12, gbf-1, glrx-10, gnrr-2, gst-40, gta-1, hil-2, hsp-16.2, hsp-16.41, hsp-25, ina-1, lec-4, lgc-35, lgc-38, linc-25, mec-1, nep-21, nex-1, nlp-11, nssp-91, pezo-1, pitr-1,
plp-1, poml-2, ptp-1, R13H4.5, rabr-1, rig-4, scp-1, smu-1, sol-1, srb-17, T03D8.6, T03G6.3, tns-1, trp-1, ttll-12, unc-49, unc-82, xbp-1, Y37E11B.1, Y44A6C.1, Y53F4B.14, Y54E5A.2, Y71A12C.2, Y73B6BL.27, zip-2,
ZK1073.2, ZK154.6, ZK185.2, ZK353.10, ZK380.6

Structure: DA6
Ventral cord motor neurons, innervate dorsal muscles
Identifier: WBbt:0004861
Parent terms: is a DA neuron; is a ventral cord neuron
